# larval serotonergic SP2 neuron

Organism: Drosophila melanogaster
Source: Alliance of Genome Resources curated wild-type expression

Larval serotonergic SP neuron whose cell body is located posterior to the medial lobes of the mushroom bodies, posterior to the cell bodies of SP1 neurons (Valles and White, 1988; Huser et al., 2012). There are usually three to four neurons of this type (Giang et al,. 2011; Huser et al., 2012).

Genes expressed here (2):
- Vmat (Vesicular monoamine transporter): (third instar larval stage, immunohistochemistry) PMID:15849736
- SerT (Serotonin transporter): (third instar larval stage, RNA in situ) PMID:21314480; (third instar larval stage, immunohistochemistry) PMID:21314480

Identifier: FBbt:00110956
Parent terms: is a serotonergic SP2 neuron; is a larval serotonergic neuron; is a larval CNS neuron
